OMIM Gene-Disease Associations
Organism: Homo sapiens
Source: Harmonizome
Disease- or phenotype-causing gene mutations for heritable human diseases or phenotypes curated from biomedical publications

CNGA1 (retinitis pigmentosa 49)
IDUA (mucopolysaccharidosis ih)
ENUR2 (enuresis, nocturnal, 2)
NRCLP3 (narcolepsy 3)
SCA32 (spinocerebellar ataxia 32)
MFRP (nanophthalmos 2)
SLC27A4 (ichthyosis prematurity syndrome)
SGCE (dystonia-11, myoclonic)
CEP290 (meckel syndrome 4)
DER22T8-22 (supernumerary der(22)t(8-22) syndrome)
AA2 (alopecia areata 2)
QDPR (hyperphenylalaninemia, bh4-deficient, c)
RP24 (retinitis pigmentosa 24)
TOPORS (retinitis pigmentosa 31)
RLS2 ({restless legs syndrome 2})
FGF14 (spinocerebellar ataxia 27)
BRCA2 ({glioblastoma 3})
NDE1 (lissencephaly 4 (with microcephaly))
ELOVL5 (spinocerebellar ataxia 38)
GALC (krabbe disease; OMIM mapping confirmed by DO. [SN]. (Human Disease Ontology, DOID_10587))
MYMY3 (moyamoya disease 3)
ATXN3 (machado-joseph disease; A spinocerebellar ataxia that is characterized by slow degeneration of the hindbrain and has_material_basis_in expansion of CAG triplet repeats (glutamine) in the ATXN3 gene. (Human Disease Ontology, DOID_1440))
TNNT2 (cardiomyopathy, dilated, 1d)
COL7A1 (ebd inversa)
LEMD3 (osteopoikilosis; An osteosclerosis that results_in numerous bone islands located_in skeleton. (Human Disease Ontology, DOID_11991))
KRT18, KRT8 (cirrhosis, cryptogenic)
TIRAP ({pneumococcal disease, invasive, protection against})
BCS1L (gracile syndrome; GRACILE syndrome is an inherited lethal mitochondrial disorder characterized by fetal growth restriction (GR), aminoaciduria (A), cholestasis (C), iron overload (I), lactacidosis (L), and early death (E). (Orphanet Rare Disease Ontology, Orphanet_53693))
GUSB (mucopolysaccharidosis vii; A mucopolysaccharidosis characterized by a deficiency of the lysosomal enzyme beta-glucuronidase resulting in the inability to degrade glucuronic acid-containing glycosaminoglycans. (Human Disease Ontology, DOID_12803))
USB1 (poikiloderma with neutropenia)
